C1orf103
Homo sapiens, Enrichr library BioPlex 2017

Set type: proteins that physically interact with the named protein or belong to its complex
Resource: http://bioplex.hms.harvard.edu/

Genes (20):
- NCAPH2 (non-SMC condensin II complex subunit H2)
- CARD8 (caspase recruitment domain family member 8)
- OLFM2 (olfactomedin 2)
- SPINT2 (serine peptidase inhibitor, Kunitz type 2)
- EMILIN1 (elastin microfibril interfacer 1)
- PCDHB11 (protocadherin beta 11)
- AZIN2 (antizyme inhibitor 2)
- KLHL40 (kelch like family member 40)
- PCDHGA5 (protocadherin gamma subfamily A, 5)
- IKZF5 (IKAROS family zinc finger 5)
- TBL1Y (transducin beta like 1 Y-linked)
- RFPL4B (ret finger protein like 4B)
- CBLN4 (cerebellin 4 precursor)
- PSMC3 (proteasome 26S subunit, ATPase 3)
- IL17RA (interleukin 17 receptor A)
- EIPR1 (EARP complex and GARP complex interacting protein 1)
- PRR20E (proline rich 20E)
- DQX1 (DEAQ-box RNA dependent ATPase 1)
- BCAT1 (branched chain amino acid transaminase 1)
- DNAI7 (dynein axonemal intermediate chain 7)
